# cleft lip-palate-ectodermal dysplasia syndrome

Organism: Homo sapiens
Source: Alliance of Genome Resources disease annotations
Evidence codes: IAGP association of genotype and phenotype; IEA electronic annotation

A syndrome characterized by cleft lip, cleft palate, hypodontia, anodontia, microdontia, syndactyly, palmoplantar hyperkeratosis, onychodysplasia, and sparse hair that has material basis in homozygous mutation in the NECTIN1 gene on chromosome 11q23.

Associated genes (1):
- NECTIN1 (nectin cell adhesion molecule 1): implicated, IAGP | implicated via orthology, IEA based on Nectin1 (Mmu)

Identifier: DOID:0060773
Synonyms: autosomal recessive ectodermal dysplasia; Bustos Simosa Pinto Cisternas syndrome; cleft lip/palate-syndactyly-pili torti syndrome; CLPED1; Ectodermal dysplasia, cleft lip and palate, mental retardation, and syndactyly; Ectodermal dysplasia Margarita island type
Parent terms: is a autosomal recessive disease; is a orofacial cleft 7; is a intellectual disability; is a syndactyly; is a ectodermal dysplasia; is a syndrome
